microRNA set: NONHSAG016109
Species: Homo sapiens
Database: miEAA, NPInter mature

microRNAs (6):
hsa-miR-33b-3p hsa-miR-92b-3p hsa-miR-6893-3p hsa-miR-205-5p hsa-miR-92a-1-5p hsa-miR-7-2-3p
